Curated Gene Ontology annotations of one organism
Evidence codes: IPI physical interaction; ISS sequence or structural similarity

GTPase activity (molecular function, GO:0003924)
- L (Large structural protein): enables, ISS

protein binding (molecular function, GO:0005515)
- M (Matrix protein): enables, IPI with UniProtKB:P46937 PMID:37100772

entry receptor-mediated virion attachment to host cell (biological process, GO:0098670)
- G (Glycoprotein): involved in, ISS

fusion of virus membrane with host endosome membrane (biological process, GO:0039654)
- G: involved in, ISS

negative stranded viral RNA replication (biological process, GO:0039689)
- L: involved in, ISS

host cell cytoplasm (cellular component, GO:0030430)
- L: located in, ISS
- M: located in, ISS

host cell endomembrane system (cellular component, GO:0033645)
- M: located in, ISS

viral membrane (cellular component, GO:0036338)
- G: located in, ISS

virion membrane (cellular component, GO:0055036)
- M: located in, ISS

Organism: Rabies virus India
